Gene set: TAF1 SK-N-SH hg19
Species: Homo sapiens
Database: Enrichr library ENCODE TF ChIP-seq 2015
Set type: target genes near binding peaks of a transcription factor in ChIP experiments
Resource: http://genome.ucsc.edu/ENCODE/downloads.html

Genes (1241):
TOR1B, COG6, SKP2, RAB9A, GUSBP4, CHD4, ZNF621, LRP11, RTCA, PEX26, PGAP3, RBM34, PNPT1, THAP5, WDR18, QARS, IRAK1BP1, ASAH2B, POLR2J4, SSR2, IPPK, RABEP1, LOC100507266, ITGA5, EXTL2,
UMPS, TMEM214, WDR55, CSRNP1, H2BC9, SMYD4, TOX4, QTRT1, FKRP, RPUSD4, AREL1, TTC17, OGG1, PPP1CB, LOC100131234, FRMD8, BMS1P4, GNPDA2, MARS1, UBE2G1, ZNF585A, METTL2B, BLOC1S5, SPRY1, C8orf44,
VPS36, ARCN1, TCTN1, GXYLT1, MRPL55, MGAT4B, DSEL, KHSRP, TSFM, APOOL, THADA, GOLPH3, STAU1, TRPC4AP, OIP5-AS1, CCDC40, P4HA2, TRNAU1AP, UVRAG, CDR2L, KLLN, PIGF, HILPDA, C15orf40, SLITRK6,
WASHC5, SNAI2, UBE2V1, CD63, FBXO4, MRPS2, ARK2N, RAB3GAP1, TRPT1, KCTD9, DYNC2LI1, LOC100506930, RTN4IP1, CWF19L1, PHAX, LOC100287015, IWS1, CDC26, RBM8A, SMPD1, CHPF, ZNF490, HPS3, CHCHD7, SERP1,
TUBGCP3, TMEM184C, PIGH, CKAP5, WLS, LPIN1, DMWD, SLC39A11, LINC01547, MTIF2, LYPLA2, BTG2, ZNF594, SPNS1, TACO1, MDM4, ERLIN1, PBK, B4GALT1, JRK, HSPA14, FBXO30, SSR3, LDHB, SLC26A6,
WDR48, POLQ, PTEN, OTUD3, SAMM50, CNOT10, SAR1B, PSMD9, VPS33B, SLFN5, CHCHD2, ZFP36, VSIG10, TBK1, ACER2, FAM222B, ATP5F1B, LOC728752, PIAS3, PRKRIP1, PEX14, LOC100506746, RND3, RPS27, RPL13A,
NOP58, ALKBH1, PGBD1, EYA3, MED28, E2F6, RBM19, CC2D2A, UBE2A, TAF1D, GAK, TOR1A, STX6, FANCL, BIN3, PDCD7, ZYG11B, MAML1, LIG4, RAB23, TARDBP, METTL2A, TSLIG3B, H2BC18, FKTN,
KDM2A, PARN, UQCRC1, VGF, MARCHF7, FUNDC1, ARSK, CAMK1G, ACAD10, NOP10, ZBED8, VPS28, SPG7, UCHL1, ZMYM1, LOC100268168, CCL2, EIF4EBP2, UGGT2, NTHL1, ZNF585B, ATIC, DNAJC27-AS1, CHMP4B, BCKDHA,
SNAPC3, MAPKAP1, ZNF180, USB1, FADS1, CDK1, LMTK2, AARSD1, ERLEC1, GPRASP3, LOC285074, H3C1, ZNF16, ARL4D, FBXO28, LLPH, LGALS3BP, USP8, DDHD2, PLRG1, DCDC1, CFAP70, ZNF674, BRAP, ANKHD1,
BET1, SAFB2, PNP, E2F4, RCHY1, POLR1F, TMEM250, TOMM40L, LYSET, SMARCA1, SPICE1, TNS2, PM20D2, TASP1, ALPK1, RPL37, PIGT, SLC2A8, LOC100128788, FAM219A, PMS2P3, GALNT10, SYNJ2BP, RRP15, H1-10-AS1,
LSM4, THOC2, RALGAPA1, CDK5RAP1, ZNF7, TAB1, MRPL9, ZNF491, RTL8C, SRP14, FASTKD4, DCAF15, CHST11, C8orf44-SGK3, RAN, ZNF841, USP21, PSMD4, ATF6, NOP2, RANBP6, TAF12, RARS2, KITLG, IGFBP5,
PRDM1, CCDC180, CWC15, SUPT4H1, POLDIP2, TCEA1, PEX7, HTR7P1, SNURF, DZIP1, NGRN, CYP2U1, BRK1, MED9, EFNA4, PMAIP1, CCDC9, ATG4D, MAD1L1, ERGIC2, LOC253039, SLC1A5, KLHL7, FIS1, VCF2,
NSMCE1, MAPK6, LARS1, FAM86HP, PIGM, RBBP9, PRKRA, TOR1AIP2, NABP2, LOC100131564, BTBD2, ALG1, AGGF1, QRICH1, LOC100507053, BCKDHB, SNRNP27, EXOC4, PGM2, ZBTB43, MIR2110, P3H1, FAM117A, DDR2, ACTA2,
EXOSC6, DPM3, CRBN, MRPL37, SCAMP4, RB1CC1, SPAG5, KLHDC4, NDUFA10, NUDT17, KDM5A, PSMC1, VASN, ASCC3, UBXN1, MTFR1L, PRPF6, CSAG1, VPS39, TMED9, AFG2A, EMG1, CINP, GLOD4, POLR3D,
FBXL9P, RFWD3, CCDC117, NGLY1, TRMT61B, TRNT1, RIOX1, ADAR, ABHD5, BPNT1, VPS37D, EXOSC7, UBXN7, RIPK2, RABL2B, YKT6, PLK2, HPCAL1, DMAC1, POM121C, ITPR2, MIR4442, ACO2, CDK5RAP2, POGZ,
STAT1, FSAF1, MAP3K4, SS18L1, GOSR1, LEMD2, BECN1, EIF3L, TRAPPC11, MMP2, MKNK2, PPP5C, ANP32A, ZNF350, EXOSC10, STRIP1, MED18, MIOS, SRD5A3, MRTFA, DNAJC24, RHPN2, ANO8, RPS10, ISCU,
TRMT13, ACADSB, AP3M1, ARF3, LOC100506963, H4C8, ADPRS, SBDS, ZNF784, TBCEL, CCDC71, BBX, FAM168B, WDR27, TAF15, HNRNPA0, WFS1, PGRMC1, GNPTG, TEP1, ZNF354A, ZNF562, MAGED1, FEM1B, STAG2,
RNF149, ZNF281, XPO4, ZBTB49, SCN8A, LOC100289495, ZNF484, TENT5A, PMPCA, RFC3, CALCOCO2, H3C12, SPSB1, ALG10B, TMEM115, LOC257396, GGNBP2, ZNF462, ALDH2, MAVS, UBA6, CYB5R4, PRIM2, ZSCAN20, TIMM29,
MIR611, ANKRD46, GNB1, BACE1, TYW2, DDX27, HGS, SLC5A3, RLF, LOC100499484, SNX11, SURF4, TMCO6, ORC5, CDC42, RPL27, GET3, NEURL2, RABGGTB, R3HCC1, UHRF2, RBM15B, EDF1, CEP290, NBAS,
TIMMDC1, SYNJ2BP-COX16, MIR3928, METTL14, MPV17, FSCN1, CCDC82, ZNF780A, ATP9B, COA4, VAT1L, ASAP2, GON4L, EXOC2, ZC2HC1A, URM1, CHKA, MARCHF5, SDAD1, LEMD3, CD46, AHNAK2, ARMCX4, RRP8, KBTBD4,
THOC1, SURF2, CNNM3, NUDT1, CEP72, HDDC3, B3GNT2, RARS1, ALKBH4, H4C4, NME1-NME2, CSTF3, ZNF226, RRS1, SEPTIN10, COPS7A, GPR19, ATP5F1D, FYN, NAT9, PRPF18, C21orf58, SYNPO2, IFT22, KCNJ2-AS1,
ZNF605, ERRFI1, ZMYM2, MIS18A, VCAN, PPP4R4, METTL18, ARPC3, SFRP1, AEBP2, JUND, IGHMBP2, SURF6, PLK1, ORMDL3, ITSN2, TMEM134, RAB24, NOA1, MON2, SMG5, LOH12CR2, PPID, TRAPPC2L, TYW1,
BOLA3, UBE2D1, SAT1, TPP1, ZNF616, SEPTIN11, TM7SF2, SEC22B, ZNF552, TMEM128, ORAI3, UTP11, SUMO1, FLAD1, CKLF-CMTM1, MAP7D1, PLEKHM3, EMC3, MIR1915HG, MGC72080, SEC23IP, GNB1L, CCDC32, MTERF1, ADCK5,
ZBED8L, CHAC1, ZNF142, RPL13AP5, FAM43A, RPAP3, TMEM234, FAM110B, SRP68, WDFY1, ORC3, MRPL20, SIVA1, CENPA, BFAR, RNF26, MANBA, SMIM8, NOSIP, PTGR2, METTL4, LOC100507240, KAT6B, IRF2BP1, VTA1,
MRPL46, DCK, COX16, RNF8, DENND5A, H4C9, INTS5, INHBA, CCDC80, EDC4, SYNJ1, RIDA, THAP6, PPP1R15A, OTUD7B, KICS2, MIR1181, ABCB7, LOC100506866, PPP1CC, POLR2E, FAF1, FTL, MTF1, GLIPR1L2,
SMU1, MRPL3, KARS1, CSTF2, ISCA2, PLPP5, TWIST1, AP1B1, BRWD1, KIAA1586, PEBP1, MTERF4, ZNF696, RUVBL2, CCZ1B, SNRNP200, LRRIQ3, ZNF611, UNC5B, HSF2BP, MAP2K3, PPARD, OSR1, ANXA4, NME1,
PIP4K2B, FAM234B, OSBPL8, TCF7L2, METTL6, MAGEA12, NCAPH2, ELP3, RBMS1, COPS2, LGALS8-AS1, ZNF461, CLINT1, ZNF582, ZNF546, NPHP3-AS1, SMOX, DDA1, COPB1, NCOA3, PIGL, SLC38A6, PKIG, EAF1, CCDC13,
ZNF781, POLR1C, ZNF282, NOPCHAP1, PEX6, RAP1B, COG8, DDX24, ARPP19, PCNX2, EIF2B1, IDH2, PPP2CA, MED21, NCOR1, NDUFA9, DGCR6L, TERF2, LRATD1, ZNF112, TNS1, CANT1, BLOC1S5-TXNDC5, TRAF7, KRABD4,
TNFAIP8, SETD4, THSD1P1, CYRIB, SMNDC1, SLC35B3, TPT1, HELZ, ZNF689, MED27, NDOR1, BRCA2, SLC35E3, VPS13B, ZFP41, NSUN6, TUFT1, HINT3, NOP53, RCE1, SCFD1, ZNF267, UBL5, LINC00240, TRIM11,
SYAP1, ATP13A1, VRK1, PSMD11, PIK3C3, ZNF451, TMEM161B, COA5, HJURP, RNF41, PRAF2, IARS1, KIF16B, SFXN1, SPATA7, SELENOK, CLNS1A, CAMKMT, C9orf78, LNPK, RWDD3, SLF1, NBEA, SAP18, ATOX1,
TTC8, DRAM2, MINDY2, RBM10, CYP4V2, HCFC2, ZNF707, NDUFAB1, TENT5C, VPS4B, RRN3, ZNF556, CREB3L1, ZNF845, DISP1, DYRK3, FAM162A, HAS2, DCP1A, TFIP11, SNHG7, MOB1B, NRP2, MTHFSD, LOC100505894,
TPRKB, CCDC43, ADAT2, MAP3K7, XTBD1, RBM45, UROD, CCDC57, TOMM22, QKI, ACADVL, CILK1, EZR, MUL1, VANGL1, PCDH10, TBCE, TDP1, PSMC6, PTPRG, LBH, RUNDC1, TTC14, NRBF2, APBA3,
IMPDH2, UBE3A, ERCC8, COX8A, BCL7A, LEO1, LOC442421, BAIAP2, XPO1, CHCHD1, AEN, LOC100129250, PIGC, LOC100505715, H3-3A, NCBP3, EXOSC4, FNDC3B, DAGLB, LOC100287765, LOC100652791, SFI1, SEPTIN7P2, CTF1, FAM86DP,
CCS, XRRA1, RPL14, MDH2, TRIB1, UTP6, ARL16, TATDN1, TERF2IP, PDLIM5, FAM86EP, ZSWIM1, MIX23, VCPKMT, ZNF417, LCLAT1, ITCH, DRC4, CALM1, MRPL21, TESK2, OAZ1, ZNF429, PRMT6, DENR,
ZNF613, DCUN1D5, ZNF160, NOAZFP, FMN2, ERF, TFRC, MELK, RPS10-NUDT3, COPB2, KRAS, DDX19B, FIGNL1, POLI, ABTB2, PPP3CB, PEX12, ZNF283, FAM227B, MAP1S, PPP2R5B, ZBTB17, EBPL, SIN3B, NAA20,
TAMM41, ARHGEF18, TRMT1, TPRA1, RAB11A, STIM2, NSUN5, NECAP2, NDUFS6, LOC401164, AFG2B, CKLF, NGDN, CEP20, RPS11, DNAJC19, ADAMTSL1, ADH5, SLC22A17, MBIP, BIVM, MIR564, AKIRIN1, ADAMTS1, EIF5B,
BOLA1, SYF2, SMG8, UTP14A, SMIM12, GPR63, DRG2, UQCR10, WDR91, SPAG16, LARP4, MRPL52, ARL6IP5, RPP30, U2AF1, ACOT11, ACAA1, TAF2, AKIRIN2, MEAF6, ZNF436, FPGT-TNNI3K, ST6GALNAC5, CIAO3, SS18L2,
LSM7, PKD2, LONP2, MRPL43, UTP20, APMAP, COASY, VCL, TRIM38, TSEN2, ZNF317, SLC35G1, CMTR1, MRPL11, NAT14, ETHE1, GLI4, BORCS5, CIAO2B, THAP7, GOT2, IFI44, FARSA, LOC100288069, TEKT4P2,
ANAPC1, TOR3A, FERRY3, SARS1, PSMD6, HTT, CCDC66, H1-10, LOC283050, EXTL1, TMEM230, GTSE1-DT, ATP5F1C, VEGFA, CTU1, ZSCAN9, STK16, NDUFA5, KLF3, SF3A3, AJUBA, CWC25, SNF8, MED23, KLHL26,
HES1, NDUFB7, RUFY2, ZNF252P, L2HGDH, SUFU, C1QL4, SPECC1L, SMAD1, RHOT2, EXD2, CNP, TMEM179B, BCL2L13, ROPN1L, LYSMD1, RAF1, COMMD1, TCIM, ANXA5, ZNF397, LOC100507501, KRR1, MCPH1, PRAME,
COPG2, RORB, CES2, GPX4, ZNF264, MPI, TIMP2, GPAM, ETFA, PPP3CC, NES, EHD3, HNRNPA1L2, UBR1, HSF1, ARHGAP17, KRT8, LYSMD3, POLR2G, SIRT6, TRMT10B, SDHC, BCLAF1, ZNF786, TSPYL2,
DDB1, H4C3, LUZP1, TSC1, ARHGEF2, MOAP1, MERTK, TCTA, ARPC1B, FBXL6, MMUT, LSM10, CSTPP1, PLEKHA8, H4C13, LOC389247, NDUFB8, ZNF846, TUFM, DHDDS, GLIPR1, CNOT11, BRMS1, GYS1, NDUFA1,
JRKL, FRS2, COQ5, COA3, TLE3, DEPDC7, ZNF767P, APOBEC3C, FBXW9, GNPAT, PGS1, RBPJ, GOPC, TTC5, RPL26L1, PIGG, ANAPC4, MIR3652, EPRS1, ACTR5, IDH3B, ATP5MJ, GPX1, TEX9, NDUFB10,
MRPL38, ARL5A, SLC38A4, STAG3L4, SNAP25, ODC1, LOC100506190, ZCCHC4, LRRFIP2, TPCN1, PRPF38A, IER3, RGS2, PTPN18, LOC643770, KIF14, SNAI1, PLXNB2, SAE1, ZNF800, FBF1, SAP30L-AS1, AKAP17A, TUBE1, NDUFS7,
ATP23, ITGB3BP, LOC100130992, DNAJC27, TUBG2, EIPR1, ERLIN2, ZNF573, SPTLC1, MALSU1, CCT8, CFAP20DC, ATP1A1-AS1, ZNF14, SNTB2, FRMD5, HMCES, GDAP2, SLC25A36, POLL, DZIP1L, SNX13, KLF12, CITED4, UBA3,
SNHG11, ABHD13, GDF15, FYRD1, GORAB, HPF1, CYBC1, TMEM177, LOC100506844, ZNF148, NUFIP1, JAGN1, DPYSL3, PPWD1, BRF2, RAB12, NDUFAF1, RWDD2A, H3P6, RABAC1, ULK2, ZNF23, TBC1D19, TBC1D13, PIAS4,
TUBB2A, RBM48, ZNF45, WDR24, POP4, UNK, RNF150, PPP2CB, COPS9, KDM5B, ACOX3, FAM151B, MIER3, LOC401397, LDAF1, VPS72, SF3B5, POLR2C, BAZ2A, RBL2, TRIM52, ZNF197, ATP5IF1, PTPN1, LYAR,
MRPS17, NSMCE3, ZNF776, ALDH3A2, ENGASE, ZNF502, BEX4, SEC14L2, DUSP6, CSTF2T, NUP54, DENND4A, ABCB6, CKS2, MRM3, UBAP1, ITGA2, SMAP1, FBL, TRMT112, NDUFS3, KHDRBS3, TPX2, FGF14-IT1, NF2,
FBXL7, NAGPA, LOC401980, DHX8, CDK11A, RBBP6, ZNF211, SCFD2, ABRAXAS2, NDUFB9, SLFN12, LAMTOR2, DCTN6, ZNF266, MTERF2, TSN, LOC100507250, INIP, PSPH, DBF4B, H3C10, YIPF3, ANKHD1-EIF4EBP3, WARS1, ATP6V0B,
ABHD3, CHMP1B, FPGT, NEDD1, SKA3, BLOC1S4, RFT1, MBTPS1, GLMP, ATP6V0D1, NEK7, NOB1, USF1, VPS33A, ZNF566, RASA2
